GO term: protein localization to juxtaparanode region of axon
Species: Homo sapiens
Database: Gene Ontology annotations
Description: Any process in which a protein is transported to, or maintained at, the juxtaparanode region of an axon.
Identifier: GO:0071205
Synonyms: protein localisation to juxtaparanode region of axon
Parent terms: is a protein localization to axon
Aspect: biological process
Evidence codes: IEA electronic annotation; ISS sequence or structural similarity

Genes annotated directly (4):
- EPB41L3 (erythrocyte membrane protein band 4.1 like 3): involved in, ISS (has input UniProtKB:Q9CPW0; occurs in neuron; occurs in neuron; has input UniProtKB:Q61330)
- CNTNAP2 (contactin associated protein 2): involved in, ISS
- CNTN2 (contactin 2): involved in, ISS
- CNTNAP1 (contactin associated protein 1): involved in, ISS; IEA
